aryl hydrocarbon receptor binding (GO:0017162)
Rattus norvegicus, miEAA, GO Annotations indirect mature

microRNAs (1):
rno-miR-107-3p
